Organism: Homo sapiens
Source: Harmonizome dataset GeneRIF Biological Term Annotations
Set type: biological term
Association: gene-biological term associations from literature-supported statements describing functions of genes
Measurement: association by literature curation

Genes (93):
DNM1 DBH WWC1 NRG1 AKT1 MTHFR SLC6A4 CTCF COMT CNNM2 OXT IL1A ITM2B GRIN1 HTR6 ASTN2 DRD3 BDNF CLU EPO HFE CDK5R1 NRGN ADCYAP1 KCNH2
DRD4 FGF20 GPR61 CHAT AGTR1 CHRNA7 EPOR CRP SLC18A2 GJC2 MMP9 CBS APP DMD ESR1 SNAP25 ELOVL5 GSTM1 IGF1 DISC1 SORL1 IL1RN SLC6A3 MAPT GSTZ1
PPP1R1B AVP APBA2 BCHE NOS1 BACE1 ESR2 CSMD1 HLA-DRB1 DIO3 GAD1 EFHC2 RAPGEF4 GRM3 CAPN1 PPARGC1A HTT HP DRD2 APOC3 IL1B SYNGAP1 SNCA ENSA FADS1
ZNF804A LEP CSF1 DTNBP1 LINS1 METTL23 CHRNA4 CST3 PRKACA FMR1 MTOR AHI1 APOE TPH2 SYP HRH3 GRIN2A NOTCH4

Gene set: cognition
Intellectual or mental process whereby an organism becomes aware of or obtains knowledge. (Experimental Factor Ontology, EFO_0003925)
